aortic aneurysm
Homo sapiens, Harmonizome dataset DISEASES Curated Gene-Disease Association Evidence Scores

An aortic disease that is characterized by an enlargement (dilation) of the aorta to greater than 1.5 times normal size. (Human Disease Ontology, DOID_3627)

Set type: disease
Association: gene-disease associations by integrating evidence from manual literature curation
Measurement: association by literature curation

Genes (10):
TGFBR1 SMAD3 MYLK TGFB2 FBN1 TGFBR2 ACTA2 PRKG1 COL3A1 MYH11
